CD4+ T helper 2 cell, Thymus
Mus musculus, CellMarker 2.0

Papers: Intratumoral regulatory T cells: markers, subsets and their impact on anti-tumor immunity. Immunology 2019 (PMID 31087644)
Tissue: Thymus
Condition: normal

Marker genes (1):
- Ccr8 (C-C motif chemokine receptor 8): review (PMID 31087644)
